Epithelial cell, Lymphoid tissue
Homo sapiens, CellMarker 2.0

Cell Ontology: CL:0000066
Papers: scPred: accurate supervised method for cell-type classification from single-cell RNA-seq data. Genome biology 2019 (PMID 31829268)
Tissue: Lymphoid tissue
Condition: normal

Marker genes (1):
- EPCAM (epithelial cell adhesion molecule): review (PMID 31829268)
